# progressive osseous heteroplasia

Organism: Drosophila melanogaster
Source: Alliance of Genome Resources disease annotations
Evidence codes: IEA electronic annotation

A syndrome characterized by infantile onset of dermal ossification followed by progressive bone formation in skeletal muscle and deep fascia that has material basis in heterozygous loss of function mutation in the Gs-alpha isoform of the GNAS gene on chromosome 20q13.32.

Associated genes (4):
- arm (armadillo): marker via orthology, IEA based on CTNNB1 (Hsa)
- dpp (decapentaplegic): marker via orthology, IEA based on BMP4 (Hsa)
- Galphas (G protein alpha subunit s): implicated via orthology, IEA based on GNAS (Hsa)
- SPARC (Secreted protein, acidic, cysteine-rich): marker via orthology, IEA based on SPARC (Hsa)

Identifier: DOID:0111535
Synonyms: cutaneous ossification; ectopic ossification familial type; familial ectopic ossification; osteodermia; osteoma cutis; osteosis cutis
Parent terms: is a autosomal dominant disease; is a syndrome; is a Metabolic Bone Diseases; is a Heterotopic Ossification; is a Genetic Skin Diseases
